Gene set: G15169WU
Species: Homo sapiens
Database: Enrichr library GlyGen Glycosylated Proteins 2022
Set type: proteins carrying a glycan
Resource: https://www.glygen.org/

Genes (166):
ACE2, ACP2, ADAMDEC1, ADAMTS13, ADGRF5, ADGRG6, ADGRL4, AFM, AGRN, AHSG, ALCAM, ALPL, APOB, APOD, APOF, APOH, APOM, ART4, ASGR2, AXL, AZGP1, BCHE, BGN, BST2, BTD,
BTN1A1, C1R, CADM1, CAT, CBLN4, CD163, CD276, CD44, CD46, CD59, CDCP1, CDH13, CDH5, CETP, CFH, CFHR3, CFI, CGA, CLU, CNDP1, CNTN4, CP, CPB2, DCN, ECE1,
EFNB2, EGFR, ENTPD2, EPO, ERBB2, F11, F2, F5, F8, F9, FAM20C, FAP, FBLN1, FBXO42, FMOD, FN1, FOLR1, FSHB, GGT1, GLA, GP1BA, GP5, GPLD1, HGFAC, HOXB3,
HP, HPX, ICAM1, ICAM2, IGF2R, ITGA2, ITGA5, ITGB1, ITIH1, ITIH4, KLK3, KNG1, LAIR1, LAMA2, LAMA4, LAMC1, LAMP1, LAMP2, LARP6, LBP, LGALS3BP, LNPEP, LPA, LRG1, LTF,
LUM, MDN1, MELTF, MERTK, MFAP4, MGAM, MMRN2, MPO, MUC6, NAGA, NCAM2, NEO1, NRCAM, NRP1, OGN, OIT3, OLFM1, OLFM4, OLFML3, ORM1, ORM2, P2RX4, PECAM1, PIGR, PIK3IP1,
PIP, PLAT, PON1, PRELP, PSAP, PTGDS, PTGFRN, PTK7, PTPRG, PTPRJ, PTPRK, PXDN, SCGB2A2, SERPINA1, SERPINA3, SERPINA4, SERPINA5, SERPINA6, SERPINA7, SERPINC1, SERPIND1, SERPING1, SEZ6L2, SLC3A2, SLC44A2,
SVEP1, TF, TFRC, THPO, TIMP1, TMEM87A, TNC, TNXB, TSPAN13, TYRO3, UGT2B15, UMOD, VTN, VWF, WFDC2, YIPF3
